Disease: Cervical Squamous Cell Carcinoma In Situ
Species: Homo sapiens
Database: DisGeNET, all sources
UMLS: C1320453
Class: Neoplastic Process

Score below 0.1, mostly text-mined (10):
- PDXP (pyridoxal phosphatase)
- CDKN2A (cyclin dependent kinase inhibitor 2A)
- VEGFD (vascular endothelial growth factor D)
- FLT4 (fms related receptor tyrosine kinase 4)
- MMP1 (matrix metallopeptidase 1)
- MMP2 (matrix metallopeptidase 2)
- SLC2A1 (solute carrier family 2 member 1)
- SULT1A1 (sulfotransferase family 1A member 1)
- VEGFC (vascular endothelial growth factor C)
- ST8SIA4 (ST8 alpha-N-acetyl-neuraminide alpha-2,8-sialyltransferase 4)
